Organism: Homo sapiens
Source: miEAA, miRPathDB GO Biological process mature

microRNAs (22):
- hsa-miR-184
- hsa-miR-181a-5p
- hsa-miR-195-5p
- hsa-miR-494-3p
- hsa-miR-1-3p
- hsa-miR-4791
- hsa-miR-510-5p
- hsa-miR-3664-3p
- hsa-miR-15b-5p
- hsa-miR-200b-3p
- hsa-miR-103a-3p
- hsa-miR-16-5p
- hsa-miR-451a
- hsa-miR-3201
- hsa-miR-497-5p
- hsa-miR-429
- hsa-miR-15a-5p
- hsa-miR-130b-3p
- hsa-miR-148a-3p
- hsa-miR-200c-3p
- hsa-miR-206
- hsa-miR-369-3p

microRNA set: dephosphorylation
